Organism: Homo sapiens
Source: Harmonizome dataset PFOCR Pathway Figure Associations 2024
Set type: pathway
Association: protein-pathway associations extracted from figures in published literature
Measurement: association by literature curation

Genes (18):
TSPO, CEP290, GPX4, ADIPOR1, GSR, QSOX1, GSTZ1, SIRT1, SLC3A2, SLC27A5, FNDC5, PCDH20, IGF2BP3, CPLX2, FTH1, KEAP1, NQO1, SLC7A11

Gene list: PMC11234204__F3
NRF2 is involved in preventing lipid peroxidation and ferroptosis in HCC (Pathway Figure Optical Character Recognition, )
Study: PMC11234204
Link: https://pfocr.wikipathways.org/figures/PMC11234204__F3.html
